mesonephros development
Mus musculus, miEAA, miRPathDB GO Biological process mature

microRNAs (2):
mmu-miR-133a-3p, mmu-miR-133b-3p
